Organism: Homo sapiens
Source: Harmonizome dataset CTD Gene-Chemical Interactions
Set type: chemical
Association: gene-chemical associations by manual literature curation
Measurement: association by literature curation

Genes (9):
CDC25C CDK1 CDKN1A IL1B PTGS2 CCNB1 ESR1 TNF GSTP1

Gene set: triethylene glycol dimethacrylate
Link: http://ctdbase.org/detail.go?type=chem&acc=C020946
